# Glanzmann thrombasthenia

Organism: Homo sapiens
Source: Enrichr library Rare Diseases GeneRIF Gene Lists
Set type: genes associated with a disease
Resource: https://www.ncbi.nlm.nih.gov/gene/about-generif

Genes (33):
- CALR (calreticulin)
- CLU (clusterin)
- CTTN (cortactin)
- F13A1 (coagulation factor XIII A chain)
- F2 (coagulation factor II, thrombin)
- F5 (coagulation factor V)
- F7 (coagulation factor VII)
- FCGR2A (Fc gamma receptor IIa)
- FERMT3 (FERM domain containing kindlin 3)
- FGG (fibrinogen gamma chain)
- GP5 (glycoprotein V platelet)
- GP6 (glycoprotein VI platelet)
- GP9 (glycoprotein IX platelet)
- ICAM4 (intercellular adhesion molecule 4 (Landsteiner-Wiener blood group))
- ITGA2 (integrin subunit alpha 2)
- ITGA2B (integrin subunit alpha 2b)
- ITGB3 (integrin subunit beta 3)
- LGALS1 (galectin 1)
- LGALS8 (galectin 8)
- MAPK8 (mitogen-activated protein kinase 8)
- MMRN1 (multimerin 1)
- MPL (MPL proto-oncogene, thrombopoietin receptor)
- MTHFR (methylenetetrahydrofolate reductase)
- PTK2 (protein tyrosine kinase 2)
- RAP1A (RAP1A, member of RAS oncogene family)
- RASGRP2 (RAS guanyl releasing protein 2)
- SYK (spleen associated tyrosine kinase)
- THBS1 (thrombospondin 1)
- TLR1 (toll like receptor 1)
- TLR2 (toll like receptor 2)
- VPS45 (vacuolar protein sorting 45 homolog)
- VTN (vitronectin)
- VWF (von Willebrand factor)
